retinal ganglion cell axon guidance
Xenopus tropicalis, Gene Ontology annotations

The process in which the migration of an axon growth cone of a retinal ganglion cell (RGC) is directed to its target in the brain in response to a combination of attractive and repulsive cues.

Identifier: GO:0031290
Synonyms: retinal ganglion cell axon pathfinding
Parent terms: is a axon guidance
Aspect: biological process
Evidence codes: IBA biological aspect of ancestor

Genes annotated directly (1):
- slit2 (slit guidance ligand 2): involved in, IBA
